Organism: Mus musculus
Source: Enrichr library CellMarker 2024
Set type: marker genes of a cell type
Resource: http://bio-bigdata.hrbmu.edu.cn/CellMarker/

Genes (24):
- Zfpm2 (zinc finger protein, multitype 2)
- Camta1 (calmodulin binding transcription activator 1)
- Kcnc1 (potassium voltage gated channel, Shaw-related subfamily, member 1)
- Gata3 (GATA binding protein 3)
- Ctss (cathepsin S)
- Myl9 (myosin, light polypeptide 9, regulatory)
- Snap25 (synaptosomal-associated protein 25)
- Atp1b1 (ATPase, Na+/K+ transporting, beta 1 polypeptide)
- Slc17a6 (solute carrier family 17 (sodium-dependent inorganic phosphate cotransporter), member 6)
- Nsf (N-ethylmaleimide sensitive fusion protein)
- Sord (sorbitol dehydrogenase)
- Gja1 (gap junction protein, alpha 1)
- Slc6a1 (solute carrier family 6 (neurotransmitter transporter, GABA), member 1)
- Lhx6 (LIM homeobox protein 6)
- Nrxn3 (neurexin III)
- Syn2 (synapsin II)
- Olig1 (oligodendrocyte transcription factor 1)
- Slc32a1 (solute carrier family 32 (GABA vesicular transporter), member 1)
- Ttc3 (tetratricopeptide repeat domain 3)
- Gad2 (glutamic acid decarboxylase 2)
- Gad1 (glutamate decarboxylase 1)
- Tal1 (T cell acute lymphocytic leukemia 1)
- Sncb (synuclein, beta)
- Slc17a7 (solute carrier family 17 (sodium-dependent inorganic phosphate cotransporter), member 7)

Gene set: GABAergic Neuron Brain Mouse
